# mmu-miR-7231-5p

Organism: Mus musculus
Source: DIANA-TarBase v9

Targets supported by HITS-CLIP (7):
Macf1, Tnrc6c, Afg1l, H2bc18, Rest, Fxyd5, Golga4
